DPH7 (Homo sapiens): relations recorded in curated interaction databases

DPH7 interacts with CCT2 (BioGRID) [PMID 33961781]; CUL3 (BioGRID) [PMID 25011449]; INCA1 (IntAct/BioGRID) [PMID 21750715]; MOV10 (BioGRID) [PMID 22658674]; NPB (IntAct/BioGRID) [PMID 28514442, 33961781]; NXF1 (BioGRID) [PMID 22658674]; PML (IntAct/BioGRID) [PMID 26496610]; PRKN (BioGRID) [PMID 35256949]; RALGAPA2 (IntAct/BioGRID) [PMID 28514442, 33961781]; RALGAPB (IntAct/BioGRID) [PMID 28514442, 33961781]; SHMT2 (BioGRID) [PMID 22658674]; TEKT2 (BioGRID) [PMID 33961781]; XRCC1 (IntAct/BioGRID) [PMID 26496610]; ZBTB33 (IntAct/BioGRID) [PMID 26496610]; ZNF446 (IntAct/BioGRID) [PMID 28514442, 33961781].